Organism: Homo sapiens
Source: ChEA3 tissue library, all tissues
Content: genes co-expressed with the factor in samples of this tissue

Co-expressed genes (300):
PCBD2, LSM6P2, NFRKB, AC009502.1, AC112497.1, C2CD4D, OBSCN-AS1, CIAPIN1P, TUT4, TEX261, MTND5P14, ADGRA1, BNIP3P11, AMOTL2, LMO1, LRRC37A15P, ZNF226, C1QTNF7, TRPV4, HSPA12A, ALOXE3, ZMYND19P1, RP11-611O2.2, RP11-673D15.7, CAPS2,
PIWIL4, HERPUD1, SOX14, LDB2, UTP14C, BICD2, PRKAA2, MSL2, PIK3C2A, SLC8A1, HYLS1, ZNF107, RP3-520B18.1, ZNF844, NUDT3, RP11-175B9.2, SPIN3, RP11-576N17.3, AC003005.4, RP11-723O4.6, DSCAM, RP11-244H3.4, DNAJC19P6, RP11-268I9.1, NFYA,
RP5-1022E24.6, CCNB3, RPSAP16, LAGE3P1, RP11-589M4.4, ZNF567, CCDC144NL, NLRP4, TPRXL, DMRTB1, STK36, UNC13B, NLRP13, KLHDC10, EIF1, TENT4A, FDXACB1, NLRP9, MTMR6, EXOSC1, CCDC77, TUBB7P, TRIM39, TUBB8P7, NUDT21,
ZC3H12B, USP4, TUBB8, ZNF420, ZAR1L, KPNA7, GDF9, EIF4E1B, C11orf40, BOD1, TUBBP5, AC016292.3, ACTL8, ZNF649, MAGEB16, ACCSL, ZNF292, TUBB8B, ZNF32, MKRN6P, ZNF840P, MTMR4, HYAL1, RBBP5, TSG101,
PABPN1L, ASB7, PITPNM1, ZNF225, HMGN1P24, GEMIN4, EZHIP, C5orf46, ZNF224, NLRP11, UBR1, SWT1, H1-8, ZNF12, FBXL14, KDM3A, BZW1P1, FAM220A, GEMIN5, OPRK1, ZP4, DUSP7, TUBB8P4, GRIK2, NOP2,
CREBL2, FHIP1A, ABL1, RBAK, NAA35, NLRP5, OOEP, ZNF92, DNMT1, DDX4, REC114, RP11-167N4.4, AC124914.3, PEX6, COX7A2P1, MEX3C, TET3, GPR55, WEE2, TUBB8P10, ZNF485, YRDC, ZP2, AP3M2, HINT1P2,
RP11-26J3.4, STARD7, MLH1, TRIM77, TUBB8P9, PUM2, HORMAD1, SOX15, ASTL, PADI6, AP000654.5, TCL1A, ZAR1, GDPD5, CFAP58, PROSER1, MIP, NUP93, ABCA5, LTN1, ZBTB2, YTHDF2, ZNF263, DOP1A, STAG3,
ALKBH1, PTPRA, PATL2, CAMSAP1, JOSD1, GTPBP4, SUPT20HL2, ZNF16, RBM46, RP11-447H19.3, RBM15, ZNF552, TLE6, RPP25, RP11-15B24.5, LRRC8B, B3GNT2, SIN3A, EBLN1, HNRNPA1P8, RP11-585F1.6, GXYLT1P3, CUL4A, IGSF5, MARF1,
KLF10, RP11-46A10.6, EP400, DCP1B, SF3A3, ZNF155, ZIK1, CTC-329H14.1, YTHDF1, FIGLA, BMP15, DIS3, ZSWIM3, USP1, FGD1, DAZL, DDIT3, GNAT2, ALKBH5, CTC-432M15.3, FAM169A, STRAP, USB1, ARF4, CDKAL1,
TOPAZ1, HDGFL1, RP1-253B10.1, RP11-724O16.1, DNAJC5G, ELP3, BCL2L10, SCUBE3, BRD3, PAPSS1, OTX2, KHDC3L, DCTN3, TNKS2, GLI1, ZNF460, FBXW12, C12orf43, FAM13A, WBP11, WDR33, CNBD1, DCST1, ZC2HC1B, SOX4,
SCAF8, MAP3K2, MAJIN, ZNF281, UHMK1, MED8, OR4A49P, ARIH2, ATP5F1B, FAM53C, FAM228A, ZNF574, TECTA, MRPL44, UNC13C, HMG20A, GTF2A1L, SDE2, TMEM131L, ZNF829, GRPEL2, ELMO2, UBAP2L, DPPA3, GOLGA7,
U47924.6, LANCL2, KRT86, POLR1E, HSF2BP, ACTG1P10, RP11-168A11.4, ATXN1L, SERTAD1, TRIM33, CA5BP1, ZP3, BPGM, GEM, NAA50, LRP6, RP11-697E2.10, RNF111, SOHLH2, PCP4L1, AAR2, SH2D4A, OSCP1, ZNF776, H1-1

Transcription factor: ZNF304 (zinc finger protein 304)
